Disease: Urinary Schistosomiasis
Species: Homo sapiens
Database: DisGeNET, all sources
UMLS: C1704430
Class: Disease or Syndrome

Score below 0.1, mostly text-mined (10):
FCN2, IL4, LEP, LSAMP, MBL2, TP53, PPIG, MASP2, LAMP3, COLEC11
